MG(0:0/20:1(11Z)/0:0)
Homo sapiens, Harmonizome dataset HMDB Metabolites of Enzymes

Link: http://www.hmdb.ca/metabolites/HMDB11543
Set type: metabolite
Association: protein-metabolite associations by manual literature curation
Measurement: association by literature curation

Genes (8):
MGLL AGK ENPP6 MOGAT1 LIPE MOGAT3 ACP6 MOGAT2
